# phagocyte bactericidal dysfunction

Organism: Mus musculus
Source: Alliance of Genome Resources disease annotations
Evidence codes: IEA electronic annotation

A primary immunodeficiency disease where phagocytes have a diminished ability to fight bacterial infection.

Associated genes (1):
- Cyba (cytochrome b-245, alpha polypeptide): implicated via orthology, IEA based on CYBA (Hsa)

Further genes annotated to more specific terms (21):
Rag1, Lyst, Rag2, Ncf1, Tlr9, Wdfy4, Stat6, Ifng, Il4ra, Zfp341, Wdfy3, Il6ra, Ncf4, Stat3, Tyk2, Tlr5, Ncf2, Dock8, Il6st, Cybc1, Cybb

Identifier: DOID:3262
Synonyms: phagocyte bactericidal dysfunctions; phagocytic dysfunction
Parent terms: is a primary immunodeficiency disease; is a leukocyte disease
Child terms with annotated genes: hyper IgE syndrome (8); immunodeficiency 34 (1); Chediak-Higashi syndrome (3); chronic granulomatous disease (11)
